Organism: Arabidopsis thaliana
Source: Gene Ontology annotations
Aspect: biological process
Evidence codes: IBA biological aspect of ancestor; IMP mutant phenotype

Genes annotated directly (3):
- AT1G33530 (F-box family protein): involved in, IBA
- CPR1 (F-box and associated interaction domains-containing protein): acts upstream of or within, IMP PMID:21967323 | involved in, IBA
- AT3G62380 (F-box/associated interaction domain protein): involved in, IBA

Further genes annotated to more specific terms (6):
- UBP7 (ubiquitin carboxyl-terminal hydrolase)
- AT2G37160 (Transducin/WD40 repeat-like superfamily protein)
- AT3G53970 (proteasome inhibitor-like protein)
- UBP6 (ubiquitin-specific protease 6)
- AT5G65000 (Nucleotide-sugar transporter family protein)
- AT3G53390 (Transducin/WD40 repeat-like superfamily protein)

GO term: negative regulation of protein catabolic process
Any process that stops, prevents or reduces the frequency, rate or extent of protein catabolic process.
Identifier: GO:0042177
Synonyms: down regulation of cellular protein breakdown; down regulation of cellular protein catabolic process; down regulation of cellular protein catabolism; down regulation of cellular protein degradation; down regulation of protein catabolic process; down-regulation of cellular protein breakdown
Parent terms: is a negative regulation of catabolic process; is a regulation of protein catabolic process; is a negative regulation of protein metabolic process
Regulates: negatively regulates protein catabolic process
Child terms with annotated genes: negative regulation of proteasomal protein catabolic process (4); negative regulation of ubiquitin-dependent protein catabolic process (2)
